Organism: Homo sapiens
Source: DisGeNET, curated associations
Class: Disease or Syndrome

Associated genes (6):
- COL4A3 (collagen type IV alpha 3 chain): score 0.30; GENOMICS_ENGLAND; 0 papers
- COL4A4 (collagen type IV alpha 4 chain): score 0.30; GENOMICS_ENGLAND; 0 papers
- SLC3A1 (solute carrier family 3 member 1): score 0.30; GENOMICS_ENGLAND; 0 papers
- UMOD (uromodulin): score 0.30; GENOMICS_ENGLAND; 0 papers
- NPHS2 (NPHS2 stomatin family member, podocin): score 0.30; GENOMICS_ENGLAND; 0 papers
- INF2 (inverted formin 2): score 0.30; GENOMICS_ENGLAND; 0 papers

Disease: hypertensive nephropathy
UMLS: C0848548
